Organism: Homo sapiens
Source: miEAA, miRPathDB GO Biological process mature

microRNAs (1):
- hsa-miR-9-5p

microRNA set: extracellular exosome assembly
